ZSCAN26 (zinc finger and SCAN domain containing 26)
Homo sapiens, ChEA3 tissue library, skin

Content: genes co-expressed with the factor in samples of this tissue

Co-expressed genes (300):
RP13-483F6.2 RP11-182J1.11 ST13P4 TRBV26OR9-2 MTCYBP2 PPP1R12BP2 TMEM89 RP11-177A2.5 VN1R82P PIGFP2 ZNF239 CYCSP10 ZNF667 WDR4 EEF1B2P3 RP11-46I8.1 ZNF528 BGLAP NIT1 CDIN1 RP13-150K15.1 SLC9A6 RP11-757C15.4 RP11-270F18.2 RP11-224O19.5
RP11-529G21.3 CTD-2576D5.2 RP11-609L3.1 AC008834.2 RP11-241J12.1 RP11-94P14.1 DSN1 PRSS12 OSTF1P1 BOLA3P3 DDX50P1 COX7CP1 SETP7 RP11-407P18.1 MCU MTARC2 RGS17P1 ST13P5 CLNS1A RPS20P22 ARL13A LRRC37BP1 TRAPPC13 NRSN2 UBE2CP1
DNM1P34 MT1XP1 RAB9B MUSK ISCA2 TZMP1 C9orf153 RPS12P31 NPIPA5 SPMIP11 GALNS RP11-384K6.6 SPIRE2 SNX6 UBL4A ATG4C CTBP2P1 RP11-102M11.1 AC092651.1 RP11-115A14.1 MKX RP11-56H16.1 TRAPPC2B ASH2L NAP1L4P1
RPL21P44 CERT1 DCBLD1 BMPR1A SHOX2 RPL21P32 CH17-39B16.1 PHB1P19 ELMO2 CEP57L1P1 TAPT1 ETFDH SDHAP1 SPATA33 RPSAP6 PHB1P1 TMEM35B ERCC3 CDYL2 ARHGAP6 RP11-460E7.8 RP11-136I13.1 AOX2P GTF2H5 RP4-635E18.9
FRG1DP CTC-398G3.1 LPCAT4 MAP3K10 DUSP18 CTD-2510F5.6 NDUFB4P11 BET1L TREML3P PMS2P5 CHST7 TXNP6 ZNF326 AC244489.1 RNF216 LYRM2 RP11-128B16.5 NPIPA8 KCNJ5-AS1 DENND2A HAUS1P2 SIGLEC16 CLRN1 ADRA1D C9orf40
RP1-28C20.1 KHDC1P1 HAUS2 PYM1 AC107081.1 ZNF839P1 CCR10 SLC36A1 IFT122 SPAG8 DCUN1D5 SNRPCP5 MTCO1P11 C6orf136 RP11-462B18.1 SLC18A2 AC073900.4 MDS2 CHRNA6 GAPDHP59 PRRT3 MAN1A2 MRRF POLR2J4 KLHDC1
CTB-50E14.5 TMEM221 C4BPA VPS26C RPL5P30 HNRNPA1P52 EEF1A1P42 COMMD3-BMI1 STAC BNIP3 AC093642.5 POM121L7P PPIL4 TIMM17A SEPSECS RP11-347C18.1 EID3 LOXL3 RMDN3 LRRC37A9P DIO2 RPS12P5 XXBAC-B476C20.10 AC000095.12 RP11-320A16.1
CTA-313A17.3 KCNJ11 HDDC3 ZNF136 OR52B5P ABHD3 CHIAP2 WDFY1 EXOSC7 CCT3 ARMC9 GPN1 LCMT1 PRKCA ANKRD26 SLC16A5 SAMM50 RPL35AP26 FUT4 ELP4 DHX36 RP3-375P9.2 EXOSC10 XAGE5 CCDC74BP1
PMS2P1 RAD17P2 RPS26P55 HSPA8P18 C6orf163 AC010886.2 USP13 HMGXB4 RNF217 APOOP5 RP11-377D9.1 SDS ABCB9 SYCP1 SEC62 RP11-51F16.8 DYDC1 RP11-159D12.5 TEKT4 TMEM80 PEX2 RP11-166B2.1 SLC22A16 NOS2P3 ME2
MAGEB10 EEF1A1P3 TXNRD3 USP47 RP11-305M3.2 RP11-365F18.3 ZNF511 SEC63P1 HNRNPCP3 SPCS2P1 RP11-701I24.1 RP11-274E7.2 FBXL5 ZBP1 FTLP8 MTERF1 TASP1 GYG2P1 GPR183 RP1-182O16.1 PLGRKT SPCS2P4 COX4I1P2 MMS22L KRT18P59
STXBP3 RPS3AP44 TTC8 ZNF641 RP11-389O22.5 NDUFS1 DAND5 CH17-5A7.1 RNF216P1 ZNF83 ELL2P1 ATP8B3 COMMD3 APOF GPATCH11 RP11-532L16.1 SFXN5 TMEM243 RP11-34P1.1 SLK IL10 PGAM1P6 TAF9 DYRK4 PYY2
RP11-397P13.7 CTD-2568A17.1 TAF1L DEMA1 PSMC2 METTL2A HDAC7 UGT2B15 RPL34P31 IFT20 PSMD7 MTLN RPSAP67 HSBP1 ANXA13 CAPN11 TNS3 PDE4A SLC7A7 CDK5RAP3 DOCK8-AS1 RPL4P1 SLC26A6 SLC51A CTD-2542C24.2
